Organism: Homo sapiens
Source: Enrichr library DisGeNET
Set type: genes associated with a disease
Resource: https://www.disgenet.org

Genes (80):
- CHD7 (chromodomain helicase DNA binding protein 7)
- KCNJ11 (potassium inwardly rectifying channel subfamily J member 11)
- PEX13 (peroxisomal biogenesis factor 13)
- TNNT3 (troponin T3, fast skeletal type)
- SIX1 (SIX homeobox 1)
- MPZL2 (myelin protein zero like 2)
- GCK (glucokinase)
- FGF3 (fibroblast growth factor 3)
- SLC26A4 (solute carrier family 26 member 4)
- SIN3A (SIN3 transcription regulator family member A)
- DGCR2 (DiGeorge syndrome critical region gene 2)
- DGCR8 (DGCR8 microprocessor complex subunit)
- PEX1 (peroxisomal biogenesis factor 1)
- TBCE (tubulin folding cofactor E)
- ESS2 (ess-2 spliceosome associated protein)
- TNNI2 (troponin I2, fast skeletal type)
- HGD (homogentisate 1,2-dioxygenase)
- FGD1 (FYVE, RhoGEF and PH domain containing 1)
- KIT (KIT proto-oncogene, receptor tyrosine kinase)
- VSX1 (visual system homeobox 1)
- CCBE1 (collagen and calcium binding EGF domains 1)
- FRAS1 (Fraser extracellular matrix complex subunit 1)
- RAI1 (retinoic acid induced 1)
- KCNQ1 (potassium voltage-gated channel subfamily Q member 1)
- DACT1 (dishevelled binding antagonist of beta catenin 1)
- EYA1 (EYA transcriptional coactivator and phosphatase 1)
- PEX6 (peroxisomal biogenesis factor 6)
- TCHP (trichoplein keratin filament binding)
- PEX10 (peroxisomal biogenesis factor 10)
- PEX2 (peroxisomal biogenesis factor 2)
- TWIST1 (twist family bHLH transcription factor 1)
- SNAI2 (snail family transcriptional repressor 2)
- PDX1 (pancreatic and duodenal homeobox 1)
- CDKN1C (cyclin dependent kinase inhibitor 1C)
- FGFR3 (fibroblast growth factor receptor 3)
- DGCR6 (DiGeorge syndrome critical region gene 6)
- SALL1 (spalt like transcription factor 1)
- PEX12 (peroxisomal biogenesis factor 12)
- TBX1 (T-box transcription factor 1)
- MYO6 (myosin VI)
- FAT4 (FAT atypical cadherin 4)
- INS (insulin)
- GJA1 (gap junction protein alpha 1)
- PEX11B (peroxisomal biogenesis factor 11 beta)
- POU3F4 (POU class 3 homeobox 4)
- SIX5 (SIX homeobox 5)
- PTGDS (prostaglandin D2 synthase)
- PEX3 (peroxisomal biogenesis factor 3)
- MYH3 (myosin heavy chain 3)
- ERF (ETS2 repressor factor)
- TPM2 (tropomyosin 2)
- ADAMTS3 (ADAM metallopeptidase with thrombospondin type 1 motif 3)
- NOD2 (nucleotide binding oligomerization domain containing 2)
- TP53 (tumor protein p53)
- ANK1 (ankyrin 1)
- PIGL (phosphatidylinositol glycan anchor biosynthesis class L)
- GJB2 (gap junction protein beta 2)
- NAA10 (N-alpha-acetyltransferase 10, NatA catalytic subunit)
- NECTIN1 (nectin cell adhesion molecule 1)
- PEX19 (peroxisomal biogenesis factor 19)
- PEX16 (peroxisomal biogenesis factor 16)
- GRIP1 (glutamate receptor interacting protein 1)
- GATA4 (GATA binding protein 4)
- PEX5 (peroxisomal biogenesis factor 5)
- ABCC8 (ATP binding cassette subfamily C member 8)
- ZNHIT3 (zinc finger HIT-type containing 3)
- ESCO2 (establishment of sister chromatid cohesion N-acetyltransferase 2)
- PLG (plasminogen)
- PEX14 (peroxisomal biogenesis factor 14)
- FGFR2 (fibroblast growth factor receptor 2)
- PEX26 (peroxisomal biogenesis factor 26)
- KIF1A (kinesin family member 1A)
- FREM2 (FRAS1 related extracellular matrix 2)
- FLI1 (Fli-1 proto-oncogene, ETS transcription factor)
- MYO7A (myosin VIIA)
- MMP2 (matrix metallopeptidase 2)
- POLR1C (RNA polymerase I and III subunit C)
- SEMA3E (semaphorin 3E)
- BCOR (BCL6 corepressor)
- PXDN (peroxidasin)

Gene set: Congenital ear anomaly NOS (disorder)
